Organism: Sus scrofa
Source: Gene Ontology annotations
Aspect: biological process
Evidence codes: IBA biological aspect of ancestor; IEA electronic annotation

Genes annotated directly (2):
- SLC7A2 (solute carrier family 7 member 2): involved in, IBA
- SLC22A2 (solute carrier family 22 member 2): involved in, IEA

GO term: L-arginine import across plasma membrane
The directed movement of L-arginine from outside of a cell, across the plasma membrane and into the cytosol.
Identifier: GO:0097638
Synonyms: L-arginine import into cell
Parent terms: is a amino acid import across plasma membrane; is a L-arginine transmembrane transport
